GO term: calcium ion export
Species: Bos taurus
Database: Gene Ontology annotations
Description: The directed movement of calcium ion out of a cell or organelle.
Identifier: GO:1901660
Parent terms: is a calcium ion transport
Aspect: biological process
Evidence codes: IEA electronic annotation

Genes annotated directly (3):
- ATP2B4 (ATPase plasma membrane Ca2+ transporting 4): involved in, IEA
- MCOLN1 (mucolipin TRP cation channel 1): involved in, IEA
- RYR2 (ryanodine receptor 2): involved in, IEA
